Gene set: GOBP_NEGATIVE_REGULATION_OF_CELL_CYCLE_CHECKPOINT
Species: Homo sapiens
Database: MSigDB 2026.2.Hs, GO biological process
Description: negative regulation of cell cycle checkpoint
Exact source: GO:1901977

Members (7):
MAD2L1BP SKA3 PRAP1 PPP1R10 BRD4 MAD1L1 SKA1
